PMC9163061-41598 2022 13189 MOESM1 ESM.docx-1-MAP3K1 MAP3K1
Homo sapiens, Enrichr library Rummagene kinases

Study: PMC9163061
Set type: gene sets mined from supplementary tables of open-access papers
Resource: https://rummagene.com/

Genes (29):
- AKT2 (AKT serine/threonine kinase 2)
- ARID1B (AT-rich interaction domain 1B)
- CASP8 (caspase 8)
- CDH1 (cadherin 1)
- CEBPA (CCAAT enhancer binding protein alpha)
- CSF1R (colony stimulating factor 1 receptor)
- DAXX (death domain associated protein)
- ERBB3 (erb-b2 receptor tyrosine kinase 3)
- ERRFI1 (ERBB receptor feedback inhibitor 1)
- FANCA (FA complementation group A)
- FLT3 (fms related receptor tyrosine kinase 3)
- GLI1 (GLI family zinc finger 1)
- IGF1R (insulin like growth factor 1 receptor)
- JAK3 (Janus kinase 3)
- MAP2K2 (mitogen-activated protein kinase kinase 2)
- MITF (melanocyte inducing transcription factor)
- MTHFR (methylenetetrahydrofolate reductase)
- NOTCH2 (notch receptor 2)
- NTRK3 (neurotrophic receptor tyrosine kinase 3)
- PDK1 (pyruvate dehydrogenase kinase 1)
- PIK3CA (phosphatidylinositol-4,5-bisphosphate 3-kinase catalytic subunit alpha)
- PPP2R1A (protein phosphatase 2 scaffold subunit Aalpha)
- RAD51 (RAD51 recombinase)
- SMARCB1 (SWI/SNF related BAF chromatin remodeling complex subunit B1)
- STAT3 (signal transducer and activator of transcription 3)
- TGFBR2 (transforming growth factor beta receptor 2)
- TP63 (tumor protein p63)
- TYMS (thymidylate synthetase)
- XPC (XPC complex subunit, DNA damage recognition and repair factor)
